Organism: Homo sapiens
Source: GenCC gene-disease validity submissions

Genes (1):
- GMPPB (GDP-mannose pyrophosphorylase B): moderate (autosomal recessive, Ambry Genetics); strong (autosomal recessive, Labcorp Genetics (formerly Invitae)) PMID:23768512 PMID:26310427; supportive (autosomal recessive, Orphanet) PMID:23768512

Disease: autosomal recessive limb-girdle muscular dystrophy type 2T
Identifier: MONDO:0014142
